Gene list: MODULE_457
Species: Homo sapiens
Database: MSigDB 2026.2.Hs, cancer modules
Description: Genes in the cancer module 457.
Exact source: module_457

Members (10):
MYB NUCLEOLIN CCNO UNG SRSF2 KPNA2 SNRPD1 ZNF146 NOLC1 NPM1
